Spastic gait
Homo sapiens, Human Phenotype Ontology gene annotations

Spasticity is manifested by increased stretch reflex which is intensified with movement velocity. This results in excessive and inappropriate muscle activation which can contribute to muscle hypertonia. Spastic gait is characterized by manifestations such as muscle hypertonia, stiff knee, and circumduction of the leg.

Identifier: HP:0002064
Synonyms: Spastic walk
Parent terms: is a Spasticity; is a Gait disturbance
Child terms with annotated genes: Spastic paraparetic gait (12)

Genes with this phenotype in their diseases (75):
- ABCD1 (ATP binding cassette subfamily D member 1): Adrenomyeloneuropathy (ORPHA:139399, frequent)
- AFG3L2 (AFG3 like matrix AAA peptidase subunit 2): optic atrophy 12 (OMIM:618977, 1/1)
- ALDH18A1 (aldehyde dehydrogenase 18 family member A1): hereditary spastic paraplegia 9A (OMIM:601162, 14/15); Autosomal dominant spastic paraplegia type 9B (ORPHA:447757, frequent); Autosomal dominant spastic paraplegia type 9A (ORPHA:447753, very frequent); 1 more
- ALS2 (alsin Rho guanine nucleotide exchange factor ALS2): juvenile primary lateral sclerosis (OMIM:606353); Juvenile primary lateral sclerosis (ORPHA:247604, very frequent); amyotrophic lateral sclerosis type 2, juvenile (OMIM:205100)
- AP5Z1 (adaptor related protein complex 5 subunit zeta 1): hereditary spastic paraplegia 48 (OMIM:613647); Autosomal recessive spastic paraplegia type 48 (ORPHA:306511, frequent)
- APC (APC regulator of Wnt signaling pathway): 5q22 microdeletion syndrome (ORPHA:261584, occasional)
- ARG1 (arginase 1): arginase deficiency (OMIM:207800, 1/1)
- ARSI (arylsulfatase family member I): Autosomal recessive spastic paraplegia type 66 (ORPHA:401815, frequent)
- ATAD3A (ATPase family AAA domain containing 3A): Ocular anomalies-axonal neuropathy-developmental delay syndrome (ORPHA:496790, frequent)
- ATL1 (atlastin GTPase 1): Autosomal dominant spastic paraplegia type 3 (ORPHA:100984, frequent); hereditary spastic paraplegia 3A (OMIM:182600)
- B4GALNT1 (beta-1,4-N-acetyl-galactosaminyltransferase 1): hereditary spastic paraplegia 26 (OMIM:609195)
- BSCL2 (BSCL2 lipid droplet biogenesis associated, seipin): hereditary spastic paraplegia 17 (OMIM:270685); Autosomal dominant spastic paraplegia type 17 (ORPHA:100998, frequent)
- CACNA1G (calcium voltage-gated channel subunit alpha1 G): Spinocerebellar ataxia type 42 (ORPHA:458803, frequent); spinocerebellar ataxia type 42 (OMIM:616795, 4/13)
- CCT5 (chaperonin containing TCP1 subunit 5): hereditary sensory and autonomic neuropathy with spastic paraplegia (OMIM:256840, 4/4)
- COX18 (cytochrome c oxidase assembly factor COX18): Charcot-Marie-tooth disease axonal type 2MM (OMIM:621488, 1/6)
- CPT1C (carnitine palmitoyltransferase 1C): Autosomal dominant spastic paraplegia type 73 (ORPHA:444099, very frequent)
- CTCF (CCCTC-binding factor): CTCF-related neurodevelopmental disorder (OMIM:615502, 2/45)
- CYP2U1 (cytochrome P450 family 2 subfamily U member 1): Autosomal recessive spastic paraplegia type 56 (ORPHA:320411, frequent)
- CYP7B1 (cytochrome P450 family 7 subfamily B member 1): hereditary spastic paraplegia 5A (OMIM:270800, 16/16)
- DDHD1 (DDHD domain containing 1): Autosomal recessive spastic paraplegia type 28 (ORPHA:101008, frequent)
- DDHD2 (DDHD domain containing 2): Autosomal recessive spastic paraplegia type 54 (ORPHA:320380, frequent)
- DSTYK (dual serine/threonine and tyrosine protein kinase): Autosomal recessive spastic paraplegia type 23 (ORPHA:101003, frequent)
- ERLIN1 (ER lipid raft associated 1): Autosomal recessive spastic paraplegia type 62 (ORPHA:401785, occasional); hereditary spastic paraplegia 62 (OMIM:615681, 3/7)
- ERLIN2 (ER lipid raft associated 2): Juvenile primary lateral sclerosis (ORPHA:247604, very frequent)
- FDXR (ferredoxin reductase): multiple mitochondrial dysfunctions syndrome 9B (OMIM:620887, 1/1)
- FUCA1 (alpha-L-fucosidase 1): fucosidosis (OMIM:230000, 1/1)
- GBA2 (glucosylceramidase beta 2): hereditary spastic paraplegia 46 (OMIM:614409)
- GJC2 (gap junction protein gamma 2): hereditary spastic paraplegia 44 (OMIM:613206, 3/3)
- HSPD1 (heat shock protein family D (Hsp60) member 1): hereditary spastic paraplegia 13 (OMIM:605280); Autosomal dominant spastic paraplegia type 13 (ORPHA:100994, frequent)
- KCNA1 (potassium voltage-gated channel subfamily A member 1): episodic ataxia type 1 (OMIM:160120); Hereditary continuous muscle fiber activity (ORPHA:972, very frequent)
- KCNA4 (potassium voltage-gated channel subfamily A member 4): microcephaly, cataracts, impaired intellectual development, and dystonia with abnormal striatum (OMIM:618284, 4/4)
- KIDINS220 (kinase D interacting substrate 220): spastic paraplegia, intellectual disability, nystagmus, and obesity (OMIM:617296, 1/1)
- KIF1A (kinesin family member 1A): spastic paraplegia 30A, autosomal dominant (OMIM:610357); Autosomal spastic paraplegia type 30 (ORPHA:101010, very frequent)
- KIF5A (kinesin family member 5A): hereditary spastic paraplegia 10 (OMIM:604187, 4/4)
- KPNA3 (karyopherin subunit alpha 3): Autosomal dominant spastic paraplegia type 37 (ORPHA:171612, occasional)
- LMNB1 (lamin B1): Adult-onset autosomal dominant leukodystrophy (ORPHA:99027, occasional)
- MAG (myelin associated glycoprotein): hereditary spastic paraplegia 75 (OMIM:616680, 2/2)
- MECP2 (methyl-CpG binding protein 2): X-linked intellectual disability-psychosis-macroorchidism syndrome (OMIM:300055)
- MFSD2A (MFSD2 lysolipid transporter A, lysophospholipid): microcephaly 15, primary, autosomal recessive (OMIM:616486)
- NIPA1 (NIPA magnesium transporter 1): hereditary spastic paraplegia 6 (OMIM:600363)
- NSUN2 (NOP2/Sun RNA methyltransferase 2): intellectual developmental disorder, autosomal recessive 5 (OMIM:611091, 1/1)
- NT5C2 (5'-nucleotidase, cytosolic II): Autosomal recessive spastic paraplegia type 45 (ORPHA:320396, very frequent); hereditary spastic paraplegia 45 (OMIM:613162, 1/1)
- PGAP1 (post-GPI attachment to proteins inositol deacylase 1): Autosomal recessive spastic paraplegia type 67 (ORPHA:401820, frequent)
- PLAAT3 (phospholipase A and acyltransferase 3): lipodystrophy, familial partial, type 9 (OMIM:620683, 1/7)
- PLP1 (proteolipid protein 1): Spastic paraplegia type 2 (ORPHA:99015, very frequent); hereditary spastic paraplegia 2 (OMIM:312920)
- POLR3B (RNA polymerase III subunit B): Charcot-Marie-Tooth disease, demyelinating, IIA 1I (OMIM:619742, 4/6)
- RAB3A (RAB3A, member RAS oncogene family): Spinocerebellar ataxia 52 (OMIM:621535, 5/8)
- REEP1 (receptor accessory protein 1): Autosomal dominant spastic paraplegia type 31 (ORPHA:101011, very frequent); hereditary spastic paraplegia 31 (OMIM:610250, 6/6)
- REEP2 (receptor accessory protein 2): spastic paraplegia 72b, autosomal recessive (OMIM:620606, 4/4); Autosomal spastic paraplegia type 72 (ORPHA:401849, very frequent); hereditary spastic paraplegia 72 (OMIM:615625, 14/14)
- RTN2 (reticulon 2): neuronopathy, distal hereditary motor, autosomal recessive 11, with spasticity (OMIM:620854, 8/8); hereditary spastic paraplegia 12 (OMIM:604805); Autosomal dominant spastic paraplegia type 12 (ORPHA:100993, frequent)
- SACS (sacsin molecular chaperone): Charlevoix-Saguenay spastic ataxia (OMIM:270550, 13/13)
- SHMT2 (serine hydroxymethyltransferase 2): neurodevelopmental disorder with cardiomyopathy, spasticity, and brain abnormalities (OMIM:619121, 2/4)
- SLC25A15 (solute carrier family 25 member 15): Hyperornithinemia-hyperammonemia-homocitrullinuria syndrome (ORPHA:415, occasional); ornithine translocase deficiency (OMIM:238970, 1/2)
- SLC33A1 (solute carrier family 33 member 1): hereditary spastic paraplegia 42 (OMIM:612539); Autosomal dominant spastic paraplegia type 42 (ORPHA:171863, very frequent)
- SPART (spartin): Troyer syndrome (OMIM:275900, 2/2); Autosomal recessive spastic paraplegia type 20 (ORPHA:101000, occasional)
- SPAST (spastin): hereditary spastic paraplegia 4 (OMIM:182601)
- SPG11 (SPG11 vesicle trafficking associated, spatacsin): hereditary spastic paraplegia 11 (OMIM:604360)
- SPG7 (SPG7 matrix AAA peptidase subunit, paraplegin): Spastic paraplegia type 7 (ORPHA:99013, very frequent); hereditary spastic paraplegia 7 (OMIM:607259, 2/42); Primary lateral sclerosis (ORPHA:35689, frequent)
- SPTAN1 (spectrin alpha, non-erythrocytic 1): DEVELOPMENTAL DELAY WITH OR WITHOUT EPILEPSY (OMIM:620540, 1/5); spastic paraplegia 91, autosomal dominant, with or without cerebellar ataxia (OMIM:620538, 5/5)
- SPTSSA (serine palmitoyltransferase small subunit A): spastic paraplegia 90A, autosomal dominant (OMIM:620416, 1/1)
- TACO1 (translational activator of cytochrome c oxidase I): mitochondrial complex IV deficiency, nuclear type 8 (OMIM:619052, 1/5)
- TECPR2 (tectonin beta-propeller repeat containing 2): hereditary spastic paraplegia 49 (OMIM:615031, 4/4)
- TMEM63C (transmembrane protein 63C): spastic paraplegia 87, autosomal recessive (OMIM:619966, 7/7)
- TUBA4A (tubulin alpha 4a): spastic ataxia 11, autosomal dominant (OMIM:621226, 2/2)
- UBA5 (ubiquitin like modifier activating enzyme 5): spinocerebellar ataxia, autosomal recessive 24 (OMIM:617133, 1/2)
- UBAP1 (ubiquitin associated protein 1): Autosomal dominant spastic paraplegia type 12 (ORPHA:100993, frequent)
- USP8 (ubiquitin specific peptidase 8): Autosomal recessive spastic paraplegia type 59 (ORPHA:401795, frequent)
- VAMP1 (vesicle associated membrane protein 1): Autosomal dominant spastic ataxia type 1 (ORPHA:251282, frequent)
- VCP (valosin containing protein): Spastic paraplegia-Paget disease of bone syndrome (ORPHA:329475, obligate)
- WASHC5 (WASH complex subunit 5): Autosomal dominant spastic paraplegia type 8 (ORPHA:100989, frequent); hereditary spastic paraplegia 8 (OMIM:603563)
- WDR26 (WD repeat domain 26): Skraban-Deardorff syndrome (OMIM:617616)
- WDR48 (WD repeat domain 48): Autosomal recessive spastic paraplegia type 60 (ORPHA:401800, frequent)
- WLS (Wnt ligand secretion mediator): Zaki syndrome (OMIM:619648, 1/10)
- ZFR (zinc finger RNA binding protein): Autosomal recessive spastic paraplegia type 71 (ORPHA:401840, frequent)
- ZFYVE26 (zinc finger FYVE-type containing 26): hereditary spastic paraplegia 15 (OMIM:270700)

Further genes annotated to more specific terms (8):
FARS2 FBXO7 AMPD2 ARL6IP1 RETREG1 ERCC6 ATP6AP2 SLC39A14
